# 3-Methylcrotonyl-CoA carboxylase deficiency

Organism: Homo sapiens
Source: Harmonizome dataset Reactome Pathways 2024
Set type: pathway
Association: protein-pathway associations from curated pathways
Measurement: association by literature curation

An amino acid metabolic disorder that has_material_basis_in mutations in the MCCC1 and MCCC2 genes causing inadequate levels of the enzyme 3-methylcrotonyl-CoA carboxylase that helps break down proteins containing the amino acid leucine. This disease has_symptom muscular hypotonia (weak muscle tone), has_symptom muscular atrophy, has_symptom feeding difficulties, has_symptom recurrent episodes of vomiting and diarrhea, and has_symptom lethargy. (Human Disease Ontology, DOID_0050710)

Genes (2):
- MCCC1 (methylcrotonyl-CoA carboxylase subunit 1)
- MCCC2 (methylcrotonyl-CoA carboxylase subunit 2)

Link: https://reactome.org/PathwayBrowser/#/R-HSA-9909438
